Organism: Homo sapiens
Source: Harmonizome dataset GEO Signatures of Differentially Expressed Genes for Diseases
Set type: disease perturbation
Association: gene-disease associations by differential expression of gene following disease perturbation
Measurement: gene expression by microarray

Increased expression (300):
FOSL2, CDH7, MAPK8, NDST4, GPR32, GFRA2, RAB5C, FLT1, INPP4B, CCL8, ELOVL6, PRSS22, VEZT, PRRG2, OR3A3, CFL1, TRIP6, MDK, PAX6, MMP11, SLC10A2, COLEC10, IL1A, RIN1, CCL13,
ZNF224, MAGEB2, SYCP1, LRRTM3, CAMK4, IPO4, F2RL3, TAF15, POLR3G, WDR76, PLAC8, TSPAN9, DHFR, ZSCAN16, ISOC2, PANX1, GSG1, COL11A2, INAVA, CCNE2, FANCA, MYO3A, MUC1, IGHD, SIKE1,
FCAR, IBSP, TMEM176A, PLA2G6, MS4A5, LRP5, CDKN2A-AS1, GPR137, DLC1, ADM2, SKAP1, PRIM2, MIS18BP1, APOL5, SLC27A2, HOXB13, MAP3K11, ZC3H7B, LY86, MYO7B, CD247, THY1, PBX2, CKAP2, MOBP,
LINC01587, ZWINT, GFPT2, NAB2, RNPEPL1, ITSN1, C8orf44, CCL5, NAT10, SH2D2A, TRAF1, IL33R, CYP4F8, IL21, PRPF19, VPS41, HSFX2, TRGV5, LRRC17, REG3A, ZBTB17, KIR2DL3, HYPK, DAZAP1, LOC220077,
COMMD1, TNFRSF12A, ELAPOR1, TFAP2C, CRISP1, CADPS, GVINP1, PVRIG, NCR3, SEPTIN4, ARG1, ZIM2, NXPH4, PDE1C, TMED9, MXD1, AMELX, COL4A2, KIF1A, ANKLE2, MYO9B, LRRC8D, RPSAP20, CYP2A7P1, MAFF,
CD79A, NALF1, NSUN7, NYX, GSTM2, PRSS55, GH1, SLC35C1, TRO, LAMB4, KRT1, LDLR, NPBWR2, CCL20, SLC22A11, FOXL2, GBA1, PPP3R1, ATF6B, GNA13, ARID5A, LOC51145, AIPL1, VTCN1, CDH2,
MMACHC, HNF4A, SPA17, LGALS9, KLK15, POLQ, NEFH, SMCP, SEMA3D, ARG2, PDCL, URB1, SLC16A8, SLC8A1, PWWP2A, TAF1, SH2D3C, CR1, ADAMTS7, PYCR1, CAMK2D, CNOT9, FGFR2, CPS1, ERC1,
L2HGDH, ACTMAP, F11, TIFA, MAT1A, DDX4, HCRTR2, KCTD20, NFKB2, TRPV2, MTRF1L, PLEK, CTRC, C2, MNT, ZNF350, PTCRA, BLM, DMPK, LY6G6C, BIN2, ADAMDEC1, EDAR, ABCD1, SF3B4,
DHCR7, ITGA3, SLC7A5, NXPH3, CREB3L1, GPC2, RPP40, ZC3H3, G6PD, DBN1, CSK, DPP3, BCAT2, PTPRA, PRSS3P2, SCYL2, LDAH, CLEC11A, FAM174C, OGFOD2, TAF6, RPL22P22, AP2B1, DBF4, PRR14L,
SND1, KIR2DS4, SIRT2, GK2, LAGE3, REEP4, VTN, DLGAP4, LINC00597, SLC31A1, FNTB, HCFC1, PELP1, CDON, ZGPAT, GSDME, TAGLN3, ORAI3, CACNB3, LRFN3, TMEM223, CTSW, ZFP30, CDC7, NRL,
PRPS2, TATDN2, LIG1, IL6, PSG4, PRSS3, MRPS11P1, STT3A, ADAM28, PHTF1, CTNND2, PTHLH, KCNK10, HAND2, SLC39A4, PDIA4, CD2, ORMDL2, NOP14-AS1, RPL36AP52, CAPN5, ARHGEF15, ARHGAP24, GUCA1A, KIF6,
PLXNA2, MAP3K3, SSX4, TMEM209, CRYBG2, RELB, XRCC1, PFKFB2, CRABP2, NECTIN2, OCA2, MLANA, KLRC2, ADORA3, ZNF81, SPIN1, HAVCR1, MACROH2A2, HPS1, TXN, TRPC6, PCLAF, CHP2, TBC1D16, BRPF1

Decreased expression (300):
HROB FOXL1 ITGAX MUC16 TKTL1 MAL ZNF221 RAB4B CDH4 DNAAF1 ACP3 CDKL2 NPTX2 FOXD4L1 ARSF PNPLA2 LMTK1 CHRD LMAN1L CYB5R2 CSPG4P1Y DNAL4 STMN2 KCNQ1DN FRMPD4
TCL6 FLJ22184 FCHO1 ANTXR1 KRT17 SSX5 HPD ERBB3 PPT2 SAA3P SOX1 CYP2J2 DKK3 PPIL6 CHD1L PCDHB3 SLC6A9 SH3BP1 ANP32D PMS2P2 HBQ1 STRN NRXN3 PRB3 H2AC11
MXRA7 SLC49A3 HKDC1 NLK DMC1 CNN2 RCAN2 TNNI3 FGFR3 FA2H MAP3K14 AIRE SIRT5 PCDHGA8 KLHDC8A UGGT1 DOC2A NPR1 CLDN18 SH3GL3 F2 TOR4A DMBT1 H2AC14 CCNJL
AGR2 KDELR3 APC2 SFRP1 PPY DEFB4A MYO16 ZNF35 CORO1B CADM4 PRSS8 GNB5 APCS BCL11B ATP5MJ PPP1R13B GRIK5 NOTCH3 AOX1 HAB1 MOS LENEP EPHX2 COL9A3 CAV2
SAA2 ZNF518A TPX2 SIGLEC9 CHRNB3 TMEM100 MNX1 AIF1 PRKCG TP53BP1 CDH19 ANAPC13 SLAMF1 CHST2 UBASH3A INS ZBTB3 SETD4 CSRP1 CRTAC1 NR4A3 MED9 IL21R NSD1 ZBTB39
KEL CNTNAP2 SLC7A7 FCER2 GPR162 KCNG2 EHD3 MMP24 RPS12 TEX11 ADGRG3 GREM1 HOXB5 HOXD12 IL23R PRX MEST GNAZ MTMR11 SPMAP2 SLC6A20 HRH3 GRIA1 SRPRA CES1
H3C7 TNNC1 ZNF365 TSPAN5 ATP1A1 FABP1 PARP3 STMN4 PCDHGA11 LOC254896 NCKIPSD C1orf54 SLC12A9 IL12A GPR22 SULT2B1 APOA2 SLC12A6 WNT6 MSX2 HBA2 IL9R CRP PLXNB1 CALML5
APOC4 PRLH MRPL4 LUZP2 KSR1 KCNH2 COX6C PPIA COPG2IT1 MTA2 TULP2 ZNF236 ITPK1 LGALS1 INPP5B SACK1E URM1 DTX4 ADAM8 FBXL7 WNT11 DNAAF8 PHF14 BDKRB2 NOS1
CTRL NSF JPH2 CDK6 TM6SF2 MTMR7 PAQR5 HMBS ALDH3B2 GOLGA6A IGSF3 PLLP UQCRC1 SOD3 TPO CCDC6 RAB32 WFDC1 IGFBP6 UMPS HOOK2 ABCG4 FOXD1 RAB11FIP5 CANT1
LINC00339 FGF16 ANAPC15 EDA ACOT7 PODNL1 FAM234B ZNF764 SLC6A12 SALL2 SPPL2B ICAM1 ADAM3B ROBO3 CDHR1 TEF RNF10 SRCAP ACSS3 MASP2 SNTG1 SOX10 ADGRB3 SLN DRD1
SEC14L4 COX8A A4GNT ACTA1 SDK2 PRH1 FN1 HLA-DOA LMAN1 GCM1 GUCY1A2 LSM12 COL17A1 CYP26A1 HGFAC ZBTB8B ACTA2 PRRG4 CRISPLD2 ABCB9 HBB ISYNA1 CRYBA1 TLR4 ITGA5
BTRC ARHGDIG RPL23A ST14 UNGP2 FAAP24 TMEM59L MUC5B TSPAN14 ALDOA SCN11A CBR3 PRTN3 ITPR3 SLIT3 ZNF202 SIDT2 GAGE12I MLPH TCL1A DDX28 KLF7 RNF130 THBS1 OSBP2

Gene set: MELAS - Mitochondrial myopathy, encephalopathy, lactic acidosis and stroke-like episodes_Muscle - Striated (Skeletal) (MMHCC)_GSE1462
Study: GSE1462
Link: http://www.ncbi.nlm.nih.gov/geo/query/acc.cgi?acc=GSE1462
